negative regulation of reactive oxygen species metabolic process
Sus scrofa, Gene Ontology annotations

Any process that stops, prevents or reduces the frequency, rate or extent of reactive oxygen species metabolic process.

Identifier: GO:2000378
Synonyms: negative regulation of reactive oxygen species metabolism; negative regulation of ROS metabolic process
Parent terms: is a negative regulation of metabolic process; is a regulation of reactive oxygen species metabolic process
Regulates: negatively regulates reactive oxygen species metabolic process
Child terms with annotated genes: negative regulation of hydrogen peroxide metabolic process (3); negative regulation of reactive oxygen species biosynthetic process (8)
Aspect: biological process
Evidence codes: IEA electronic annotation

Genes annotated directly: involved in, IEA (7):
- BRCA1 (BRCA1 DNA repair associated)
- PAX2 (paired box 2)
- SIRT2 (sirtuin 2)
- SIRT5 (sirtuin 5)
- PINK1 (PTEN induced kinase 1)
- MYCN (MYCN proto-oncogene, bHLH transcription factor)
- MMP3 (matrix metallopeptidase 3)

Further genes annotated to more specific terms (9):
HDAC6, RHOA, INS, LOC100513450, PRL, HIF1A, ABCD2, MPV17L, ABCD1
